# Metatarsal synostosis

Organism: Homo sapiens
Source: Human Phenotype Ontology gene annotations

Genes with this phenotype in their diseases (6):
- FGF9 (fibroblast growth factor 9): multiple synostoses syndrome 3 (OMIM:612961)
- HOXD13 (homeobox D13): Syndactyly type 5 (ORPHA:93406, very frequent)
- POR (cytochrome p450 oxidoreductase): Congenital adrenal hyperplasia due to cytochrome P450 oxidoreductase deficiency (ORPHA:95699, occasional)
- SALL1 (spalt like transcription factor 1): Townes-Brocks syndrome 1 (OMIM:107480)
- SLC26A2 (solute carrier family 26 member 2): Multiple epiphyseal dysplasia type 4 (ORPHA:93307, occasional)
- SMOC1 (SPARC related modular calcium binding 1): microphthalmia with limb anomalies (OMIM:206920, 2/4)

Further genes annotated to more specific terms (2):
MAP3K20 HOXA13

Identifier: HP:0001440
Synonyms: Fusion of metatarsals; Fusion of the long bones of the feet; Synostosis involving metatarsal bones
Parent terms: is a Abnormal metatarsal morphology; is a Synostosis involving bones of the feet; is a Synostosis of metacarpals/metatarsals
Child terms with annotated genes: Tarsometatarsal synostosis (1); Second ray metatarsophalangeal synostosis (1)
